Set: PMC8858629-CTM2-12-e702-s007.xlsx-LC DN-Unnamed 0
Species: Homo sapiens
Database: Enrichr library Rummagene signatures
Study: PMC8858629
Set type: gene sets mined from supplementary tables of open-access papers
Resource: https://rummagene.com/

Labelled down (48):
- PTGDS (prostaglandin D2 synthase)
- IFNGR2 (interferon gamma receptor 2)
- PLAUR (plasminogen activator, urokinase receptor)
- SLC25A37 (solute carrier family 25 member 37)
- TPBG (trophoblast glycoprotein)
- SPRY2 (sprouty RTK signaling antagonist 2)
- CXCL2 (C-X-C motif chemokine ligand 2)
- VIM (vimentin)
- CXCL5 (C-X-C motif chemokine ligand 5)
- EIF1AX (eukaryotic translation initiation factor 1A X-linked)
- FERMT1 (FERM domain containing kindlin 1)
- S100A9 (S100 calcium binding protein A9)
- CCL2 (C-C motif chemokine ligand 2)
- CSF1 (colony stimulating factor 1)
- HBEGF (heparin binding EGF like growth factor)
- LIF (LIF interleukin 6 family cytokine)
- CXCL3 (C-X-C motif chemokine ligand 3)
- UPP1 (uridine phosphorylase 1)
- TXNRD1 (thioredoxin reductase 1)
- CXCL6 (C-X-C motif chemokine ligand 6)
- CXCL1 (C-X-C motif chemokine ligand 1)
- KCNMA1 (potassium calcium-activated channel subfamily M alpha 1)
- MT-ND3 (mitochondrially encoded NADH dehydrogenase 3)
- IER2 (immediate early response 2)
- APOD (apolipoprotein D)
- PHLDA2 (pleckstrin homology like domain family A member 2)
- BMP2 (bone morphogenetic protein 2)
- NFKBIA (NFKB inhibitor alpha)
- SDHA (succinate dehydrogenase complex flavoprotein subunit A)
- IER3 (immediate early response 3)
- PPP1R14B (protein phosphatase 1 regulatory inhibitor subunit 14B)
- TRAF1 (TNF receptor associated factor 1)
- PTGS2 (prostaglandin-endoperoxide synthase 2)
- ICAM1 (intercellular adhesion molecule 1)
- HMGA1 (high mobility group AT-hook 1)
- PDLIM4 (PDZ and LIM domain 4)
- TNFRSF12A (TNF receptor superfamily member 12A)
- EIF5 (eukaryotic translation initiation factor 5)
- PKM (pyruvate kinase M1/2)
- TM4SF1 (transmembrane 4 L six family member 1)
- RPS4X (ribosomal protein S4 X-linked)
- EIF1AY (eukaryotic translation initiation factor 1A Y-linked)
- FOSL1 (FOS like 1, AP-1 transcription factor subunit)
- PMAIP1 (phorbol-12-myristate-13-acetate-induced protein 1)
- PPP1R15A (protein phosphatase 1 regulatory subunit 15A)
- SERPINA1 (serpin family A member 1)
- CD40 (CD40 molecule)
- TFPI2 (tissue factor pathway inhibitor 2)
